Organism: Homo sapiens
Source: GenCC gene-disease validity submissions

Genes (1):
- ZFYVE27 (zinc finger FYVE-type containing 27): limited (autosomal dominant, Labcorp Genetics (formerly Invitae)) PMID:16826525 PMID:21976701; limited (autosomal dominant, PanelApp Australia) PMID:16826525 PMID:18606302

Shown not to apply (1):
- ZFYVE27 : disputed evidence (autosomal dominant, ClinGen) PMID:16826525 PMID:24668814

Disease: hereditary spastic paraplegia 33
Identifier: MONDO:0012448
